regulation of RNA export from nucleus
Gallus gallus, Gene Ontology annotations

Any process that modulates the frequency, rate or extent of the directed movement of RNA from the nucleus to the cytoplasm.

Identifier: GO:0046831
Synonyms: regulation of RNA export from cell nucleus; regulation of RNA export out of nucleus; regulation of RNA transport from nucleus to cytoplasm; regulation of RNA-nucleus export
Parent terms: is a regulation of nucleobase-containing compound transport; is a regulation of nucleocytoplasmic transport
Regulates: regulates RNA export from nucleus
Child terms with annotated genes: regulation of mRNA export from nucleus (5); negative regulation of RNA export from nucleus (2); positive regulation of RNA export from nucleus (3)
Aspect: biological process
Evidence codes: ISS sequence or structural similarity

Genes annotated directly (1):
- KHDRBS1 (KH RNA binding domain containing, signal transduction associated 1): involved in, ISS

Further genes annotated to more specific terms (9):
AKAP8L, CPSF6, IWS1, NRDE2, NSUN2, NUP153, SETD2, TPR, WNK1
